GO term: interstrand cross-link repair
Species: Aspergillus nidulans FGSC A4
Database: Gene Ontology annotations
Description: Removal of a DNA interstrand crosslink (a covalent attachment of DNA bases on opposite strands of the DNA) and restoration of the DNA. DNA interstrand crosslinks occur when both strands of duplex DNA are covalently tethered together (e.g. by an exogenous or endogenous agent), thus preventing the strand unwinding necessary for essential DNA functions such as transcription and replication.
Identifier: GO:0036297
Synonyms: ICL repair
Parent terms: is a DNA repair
Child terms with annotated genes: recombinational interstrand cross-link repair (1); nucleotide-excision repair involved in interstrand cross-link repair (2)
Aspect: biological process
Evidence codes: IBA biological aspect of ancestor; IEA electronic annotation

Genes annotated directly (4):
- ANIA_06678 (fanconi-associated nuclease 1): involved in, IBA; IEA
- mph1 (3'-5' DNA helicase): involved in, IBA; IEA
- ANIA_01708 (mismatch repair ATPase MSH6): involved in, IEA
- chl1 (DNA helicase): involved in, IEA

Genes annotated directly: involved in, IBA (7):
ANIA_10757 ANIA_10962 ANIA_04161 ANIA_06054 ANIA_00437 ANIA_03811 ANIA_00730

Further genes annotated to more specific terms (3):
rad14, ANIA_08713, ANIA_01237
